GO0003337 mesenchymal to epithelial transition involved in metanephros morphogenesis
Homo sapiens, miEAA, miRWalk GO mature

microRNAs (20):
hsa-miR-34a-5p hsa-miR-148b-3p hsa-let-7e-5p hsa-miR-1226-3p hsa-miR-155-5p hsa-miR-214-3p hsa-miR-26b-5p hsa-miR-103a-3p hsa-miR-331-3p hsa-miR-744-5p hsa-miR-124-3p hsa-miR-320a-3p hsa-miR-221-3p hsa-miR-128-3p hsa-miR-200a-3p hsa-miR-7-5p hsa-miR-16-5p hsa-miR-30a-5p hsa-miR-532-3p hsa-miR-423-5p
